# ligand-dependent nuclear receptor transcription coactivator activity

Organism: Homo sapiens
Source: Harmonizome dataset GO Molecular Function Annotations
Set type: molecular function
Association: gene-molecular function associations from curated gene annotations
Measurement: association by literature curation

The function of a transcription cofactor that activates transcription in conjuction with a ligand-dependent nuclear receptor from a RNA polymerase II promoter; does not bind DNA itself. (Gene Ontology, GO_0030374)

Genes (47):
- ACTN1 (actinin alpha 1)
- ACTN2 (actinin alpha 2)
- ACTN4 (actinin alpha 4)
- ATXN7L3 (ataxin 7 like 3)
- CALCOCO1 (calcium binding and coiled-coil domain 1)
- CARM1 (coactivator associated arginine methyltransferase 1)
- CCAR1 (cell division cycle and apoptosis regulator 1)
- CCDC62 (coiled-coil domain containing 62)
- DCAF6 (DDB1 and CUL4 associated factor 6)
- ENY2 (ENY2 transcription and export complex 2 subunit)
- FGF2 (fibroblast growth factor 2)
- GLMP (glycosylated lysosomal membrane protein)
- HELZ2 (helicase with zinc finger 2)
- HMGA1 (high mobility group AT-hook 1)
- KDM1A (lysine demethylase 1A)
- MED1 (mediator complex subunit 1)
- MED12 (mediator complex subunit 12)
- MED13 (mediator complex subunit 13)
- MED14 (mediator complex subunit 14)
- MED16 (mediator complex subunit 16)
- MED17 (mediator complex subunit 17)
- MED24 (mediator complex subunit 24)
- MED30 (mediator complex subunit 30)
- MED4 (mediator complex subunit 4)
- NCOA1 (nuclear receptor coactivator 1)
- NCOA2 (nuclear receptor coactivator 2)
- NCOA3 (nuclear receptor coactivator 3)
- NCOA6 (nuclear receptor coactivator 6)
- NCOA7 (nuclear receptor coactivator 7)
- PKN1 (protein kinase N1)
- PPARG (peroxisome proliferator activated receptor gamma)
- PPARGC1A (PPARG coactivator 1 alpha)
- PPARGC1B (PPARG coactivator 1 beta)
- PPRC1 (PPARG related coactivator 1)
- PRKCB (protein kinase C beta)
- PSMC3IP (PSMC3 interacting protein)
- PUS1 (pseudouridine synthase 1)
- SLC30A9 (solute carrier family 30 member 9)
- SRA1 (steroid receptor RNA activator 1)
- SS18 (SS18 subunit of BAF chromatin remodeling complex)
- TADA3 (transcriptional adaptor 3)
- THRAP3 (thyroid hormone receptor associated protein 3)
- TRERF1 (transcriptional regulating factor 1)
- USP22 (ubiquitin specific peptidase 22)
- WDR77 (WD repeat domain 77)
- ZCCHC12 (zinc finger CCHC-type containing 12)
- ZMIZ2 (zinc finger MIZ-type containing 2)

Link: http://amigo.geneontology.org/amigo/term/GO:0030374
